Set: TTC39A-AS1
Species: Homo sapiens
Database: Enrichr library lncHUB lncRNA Co-Expression
Set type: genes whose expression correlates most with the named gene across public RNA-seq samples
Resource: https://amp.pharm.mssm.edu/lnchub/

Genes (100):
AFF3, AFTPH, AGR3, AR, ARFGEF3, ARFIP2, ARHGEF38, ATOSA, AZGP1, BSPRY, C9orf152, CANT1, CASZ1, CCDC125, CCNG2, CDYL2, COG7, CRACR2B, CREB3L4, CT62, DEGS2, DOP1B, ELAPOR1, ELOVL5, ERGIC1,
ESR1, FAAH, FAM120AOS, FAM174B, FAM241A, FLNB, FOXA1, GALNT7, GATA3, GGPS1, GOLGB1, GREB1, GRHL2, HCAR1, HID1, ICA1, IRX5, JPT2, KCTD3, KDM4B, KIAA0040, KIAA0319L, LMX1B, LRBA, MAGED2,
MCCC2, MIA3, MLPH, MYO5C, NANS, PDXDC1, PEX11A, PEX7, PHOSPHO2, PLA2G12A, PRLR, RAB3D, RABEP1, RASEF, RNF103, RUNDC1, SEC16A, SHROOM3, SIDT1, SLC2A10, SLC35D4, SLC39A9, SLC44A4, SMIM14, SPDEF,
SPOPL, SRARP, SYT7, TBC1D9, TC2N, TIGD6, TMC4, TMEM25, TMEM254, TMEM268, TMEM87B, TPD52, TRIM3, TRPM4, TRPS1, TSPAN13, TTC12, TTC39A, TTC6, VPS37C, WWP1, XBP1, YIPF1, ZBTB42, ZNF552
